# Rhabdoid tumor

Organism: Homo sapiens
Source: Enrichr library Rare Diseases GeneRIF ARCHS4 Predictions
Set type: genes associated with a disease
Resource: https://www.ncbi.nlm.nih.gov/gene/about-generif

Genes (200):
ABL1, ACIN1, ACTN4, AKT1, ANAPC2, ANKRD52, AP3D1, APH1A, APP, ARFGAP1, ARHGAP35, ATN1, ATXN2L, ATXN7L3, BAG6, BCAR1, BCL9L, BLTP2, BTBD2, CAD, CALR, CARM1, CCAR2, CDC42BPB, CENPB,
CHD4, CHERP, CIC, CLUH, CMTR1, CNOT12, CNOT3, COL18A1, CPSF1, CPSF7, CSNK1G2, DAB2IP, DAG1, DAPK3, DAZAP1, DCAF15, DDB1, DHX37, DIDO1, DNM2, DVL3, EEF2, EIF3B, EIF4G1, EIF4H,
EPHB4, ERF, FAM168B, FBXL19, FLNA, FSCN1, FUBP3, FUS, GANAB, GATAD2A, GCN1, GLYR1, GNB1, GNB2, GPR107, GTF2I, GTF3C1, HCFC1, HDGF, HDLBP, HIRA, HNRNPL, HNRNPUL1, HNRNPUL2, HTT,
HUWE1, HYOU1, ILF3, INCENP, INPPL1, INTS1, KDM5C, KHSRP, KIFC1, LARP1, LMNB1, LMNB2, LONP1, LRRC59, LSM14B, LZTS2, MAZ, MCM3AP, MINK1, MLEC, MLLT1, MOGS, MPRIP, MTA1, MYBBP1A,
MYH9, NACC1, NCOR2, NDST1, NELFB, NEURL4, NFE2L1, NOMO1, NOP9, NUMA1, PBX2, PCNX3, PES1, PHRF1, PIEZO1, PKD1P1, PKM, PLCB3, PLCG1, PLXNB2, POLR2A, POM121, PPP6R1, PRKCSH, PRPF19,
PRPF8, PRR12, PRRC2A, PRRC2B, PSMD3, PTBP1, PTMS, PTPA, PTPN23, RAB35, RAD23B, RAI1, RANGAP1, RAVER1, RCC2, REXO1, RP11-958N24.1, SART1, SBF1, SCAF1, SCRIB, SDF4, SEC16A, SEC61A1, SELENON,
SENP3, SEPTIN9, SERPINH1, SETD1A, SF1, SIN3B, SKI, SLC39A7, SLC4A2, SMARCD1, SMG5, SMPD4, SNRNP200, SNRNP70, SPINDOC, SRCAP, SREBF2, SRRM2, SRRT, STRN4, SUPT5H, SUPT6H, SYMPK, SZRD1, TAF15,
TAOK2, TBC1D9B, TCF20, TCF3, TMEM259, TNPO2, TRAF7, TRIM28, TRRAP, TTYH3, U2AF2, UBA1, UBR4, UBTF, UPF1, USP5, VARS1, VAV2, VCP, WDR1, YBX1, YKT6, ZBTB12, ZC3H7B, ZDHHC5
